# PMC10538549__F2

Organism: Homo sapiens
Source: Harmonizome dataset PFOCR Pathway Figure Associations 2024
Set type: pathway
Association: protein-pathway associations extracted from figures in published literature
Measurement: association by literature curation

cGAS-STING signaling pathway in intestinal homeostasis and diseases (Pathway Figure Optical Character Recognition, )

Genes (9):
- IL18 (interleukin 18)
- LAT (linker for activation of T cells)
- MUC2 (mucin 2, oligomeric mucus/gel-forming)
- IL10 (interleukin 10)
- TFF3 (trefoil factor 3)
- IL4 (interleukin 4)
- MUC1 (mucin 1, cell surface associated)
- AREG (amphiregulin)
- IL5 (interleukin 5)

Study: PMC10538549
Link: https://pfocr.wikipathways.org/figures/PMC10538549__F2.html
